Phenotype: disorganized retina inner nuclear layer
Species: Mus musculus
Database: Mouse Genome Informatics, Mammalian Phenotype annotations of single-gene genotypes
Description: derangement of the normal pattern of the retinal layer that contains the cell bodies of bipolar, horizontal, and amacrine cells
Identifier: MP:0008512
Synonyms: disorganised retinal INL; disorganized retinal inner nuclear layer
Parent terms: is a abnormal retina inner nuclear layer morphology

Genes whose perturbation gives this phenotype (13):
- Dscam (DS cell adhesion molecule): Dscam<2J>/Dscam<2J> PMID:20715164
- Vldlr (very low density lipoprotein receptor): Vldlr<tm1Her>/Vldlr<tm1Her> PMID:17562991
- Nphp1 (nephronophthisis 1 (juvenile) homolog (human)): Nphp1<em1Lisu>/Nphp1<em1Lisu> PMID:34415307
- Sod1 (superoxide dismutase 1, soluble): Sod1<tm1Leb>/Sod1<tm1Leb> PMID:18372426
- Map1b (microtubule-associated protein 1B): Map1b<tm1Rak>/Map1b<+> PMID:8577753
- Nmnat1 (nicotinamide nucleotide adenylyltransferase 1): Nmnat1<imh>/Nmnat1<imh> PMID:27207593
- Asic3 (acid-sensing ion channel 3): Asic3<tm1Pho>/Asic3<tm1Pho> PMID:19117938
- Rpl24 (ribosomal protein L24): Rpl24<Bst>/Rpl24<+> PMID:9331275
- Lgr4 (leucine-rich repeat-containing G protein-coupled receptor 4): Lgr4<Gt(LST020)Byg>/Lgr4<Gt(LST020)Byg> PMID:18424556
- Sirt1 (sirtuin 1): Sirt1<tm1Fwa>/Sirt1<tm1Fwa> PMID:12960381
- Lrp5 (low density lipoprotein receptor-related protein 5): Lrp5<tm1Dgen>/Lrp5<tm1Dgen>
- Rs1 (retinoschisis (X-linked, juvenile) 1 (human)): Rs1<tm1Web>/Y PMID:11983912; Rs1<tm1Sie>/Y PMID:17652759; Rs1<em1Fegu>/Y PMID:29379415
- Nr2e1 (nuclear receptor subfamily 2, group E, member 1): Nr2e1<tm1Rtyu>/Nr2e1<tm1Rtyu> PMID:10706625
